Transcription factor: RFX4 (regulatory factor X4)
Species: Homo sapiens
Database: ChEA3 tissue library, circulatory
Content: genes co-expressed with the factor in samples of this tissue

Co-expressed genes (300):
HSPE1P18, RP11-829H16.5, HIF1AP1, CTC-559E9.6, CD1C, ABCG5, AC011816.1, RP11-161H23.8, OR8S1, TSPAN32, RP11-478C6.4, CXorf65, AC010150.1, RP11-178C3.6, RP11-537I16.2, ATP13A5, TRAJ26, CLECL1, EIF1P4, TRAJ53, HPCAL4, IL27, TRBV14, SUMO1P1, RAD1P2,
TRAV26-1, S100A8, RP11-640N20.1, AC254995.1, RP3-403A15.1, TBCAP3, RP11-454H13.1, RPL30P1, CH17-262O2.2, CYCSP55, TRAV13-1, AC087651.2, CCNT2P1, FCER1A, OR5K2, RP11-328L11.1, KB-1410C5.4, OFD1P13Y, APOOP5, RFPL2, CCL15, CTD-3141N22.1, FPR2, PABPC1P5, RP11-307O1.1,
FXYD7, IPMKP1, MRPL37P1, ARSF, AKR1C7P, H2BW1, RP11-767N6.2, MYL11, RP11-496H1.1, AC090154.1, FAM209B, CLEC4A, CRIP1P4, AIPL1, AF277315.13, PABPC1P3, RP11-490K7.4, RP11-187E13.3, AMZ2P2, NSRP1P1, AF165138.7, TRGV3, CTD-2017D15.1, AL138479.3, RP11-511B7.1,
CYP2F1, CCT4P2, RP3-323K23.3, RP11-77K12.7, RP11-206L10.8, KRTCAP3, KRASP1, ZNF101P2, HPGDS, ABHD17AP3, RPL7AP12, RPS29P13, ZDHHC4P1, AC105052.1, HNRNPA1P3, RPL38P4, NIPA2P2, FMO4, CELA2A, RP11-666A8.11, CTSG, TNFRSF18, H2BW2, RP11-108B14.4, SMPD4P1,
CRIP1P2, AL355480.3, RP5-1053E7.2, RP4-539M6.18, RP13-483F6.2, RP11-753C18.8, RP11-356M17.1, RP11-249C24.12, CCL19, RP11-439K3.4, USP9YP3, PINLYP, CYCSP46, AC073551.1, RP3-437C15.1, TMEM210, C9orf50, RP11-262M14.2, AC006445.6, FGF21, EEF1A1P39, RPL21P40, OR10AE3P, PDCD1, CYP2D7,
AC208162.1, AC225828.1, AC254847.1, CTLA4, SLC6A11, ALK, EIF1P5, RP11-216N21.1, RP11-577H5.1, RP11-164N20.2, COX7CP1, COX4I1P2, BEST2, RP11-209A2.1, MIA2, RP11-144C15.1, AL353898.1, XXBAC-BCX105G6.12, RP11-122C5.2, RP11-344N17.11, FAAH2, ZNF165, ELOCP32, ALG10, RP11-104C4.6,
TRGVB, LYLDT1, AC104843.4, RP4-612B18.3, RP11-270C12.3, SNRPGP1, RP11-25H11.1, RP11-365O16.1, TRAF6P1, NPIPA3, AC096649.1, CTC-463N11.1, RP11-502F1.2, RP11-451M19.2, RP11-654E17.2, AC006445.7, OTOG, RP11-259P15.1, FRG1KP, RP11-497K15.1, RP11-686D22.6, RPL23AP58, RP11-504P24.5, HLA-DRB2, RP11-436J20.1,
CFAP52, SEPTIN7P3, PAX3, AC005086.1, RPL21P107, RP11-91I11.1, RPL31P59, SMIM1, FLACC1, RP11-321A17.3, VWA7, PPIAP20, RP4-736I12.1, RP11-490D19.8, ZNF8-ERVK3-1, MRPS21P3, RP11-364B6.2, SLC52A1, TRGV2, RPL36AP6, RP11-157F20.1, CTB-31N19.4, RP11-641C17.1, RP11-402J7.2, OR1J1,
TIMM17BP1, CTD-2651B20.5, RP11-183C12.1, RAC1P1, NDUFB4P9, TP53AIP1, DYNLL1P6, RPS3AP1, HIGD1AP10, IGDCC3, RP11-254B13.4, DSG3, IPO7P1, RPL12P30, AC093106.4, SNX31, LPAL2, CTB-88F18.3, DOK2, RP11-66N5.2, EIF5P1, TMEM92, RPS26P34, ADGRG4, RPS29P6,
ARMC8P1, ARMH1, YWHAEP7, AC068831.11, RPL5P20, SIRPB3P, FLJ42102, AC015977.5, CFHR3, NPM1P2, TAGAP, RPL21P136, RP5-890O15.3, RPL35P9, XX-CR54.1, RP3-481F12.1, EIF1P3, RP11-112N19.1, SPTLC1P5, CASP16P, SH2D1A, CDC42P6, CYP2W1, RP11-193F5.4, RP3-522D1.2,
AC005517.3, RPL21P42, IGSF22, CCDC77, MICOS10P2, RPL29P25, C10orf143, RP11-318G8.1, CYP4F30P, RP3-399J4.2, RPL34P33, RP11-446E24.4, RP3-454G6.2, RP11-175I6.1, TNFRSF4, AC098828.3, RPSAP24, GZMM, AC083863.5, RP11-290D2.5, TRAV18, RP11-959I15.1, RP11-366L18.1, ENPP7P8, MCHR2,
RP11-162A23.5, DMRT1, ZNF81, PRKN, CTA-242H14.1, IMMP1L, ZNF257, OTUD7A, ZNF57, RPL35AP19, AL121657.4, UBBP3, RP11-34P1.4, TRAV12-3, NPM1P22, HMGN3P1, TBX19, FUT6, BICDL1, PRKCQ, UBE2L4, AC093162.3, LSM3P3, PROX2, RP11-369K16.1
